# FENOLDOPAM

Organism: Homo sapiens
Source: Harmonizome dataset DGIdb Drug Targets 2026
Set type: drug
Association: protein-drug associations by data aggregation and curation
Measurement: association by data aggregation

A benzazepine that has formula C16H16ClNO3. (Chemical Entities of Biological Interest Ontology, CHEBI_5002)

Genes (12):
DRD5, DRD1, DRD4, ADRA2B, ADRA2A, ADRA2C, RECQL, CBX1, KDM4E, HSD17B10, CYP2D6, EHMT2

Link: https://dgidb.org/results?searchType=drug&searchTerms=FENOLDOPAM
